Set: Aryl Hydrocarbon Receptor(Homo sapiens)
Species: Homo sapiens
Database: Harmonizome dataset WikiPathways Pathways 2014
Link: http://www.wikipathways.org/instance/WP2586_r79995
Set type: pathway

Genes (43):
AHR AHRR AIP ARNT CCL1 CD36 CDC37 CDK2 CDKN1A CDKN1B CYP1A1 CYP1A2 CYP1B1 E2F1 EGFR EP300 ESR1 FGF21 GCLC HRAS HSP90AA1 KLF6 KRAS LPL MAP2K1
MYC NCOA7 NCOR2 NF1 NFE2L2 NFKB1 NQO1 NRAS NRIP1 PLAGL1 PSRC1 RAF1 RB1 RELA RET SRC TNF VEGFA
